snoRNP binding
Mus musculus, Gene Ontology annotations

Binding to a small nucleolar ribonucleoprotein particle.

Identifier: GO:0030519
Parent terms: is a ribonucleoprotein complex binding
Child terms with annotated genes: box C/D methylation guide snoRNP complex binding (2); box H/ACA snoRNP complex binding (1)
Aspect: molecular function
Evidence codes: ISO sequence orthology

Genes annotated directly (1):
- Prmt1 (protein arginine N-methyltransferase 1): enables, ISO

Further genes annotated to more specific terms (2):
- Nolc1 (nucleolar and coiled-body phosphoprotein 1)
- Nopchap1 (NOP protein chaperone 1)
